ZNF169 (zinc finger protein 169)
Homo sapiens, ChEA3, Enrichr query co-occurrence library

Content: the 300 genes that most often appear with the factor in gene lists submitted for enrichment analysis

Co-occurring genes (297):
EGR1, DPYSL2, SERPINB8, DMTF1, CADPS2, LRIG1, NCOA3, COLEC11, PDE4DIP, DDIT4, PXDN, PKN1, CELSR1, MYC, HOOK2, AURKB, MLF2, ZNF573, MKI67, CXCL10, ABCB1, CHD6, MELTF, CTDSP2, ZBTB40,
OGT, FEM1C, THBS1, ZNF184, SLC7A11, TNS3, DDR2, BHLHE40, MDM4, ABLIM1, TRAF3, CACNA1A, BCL2L11, HHAT, HOOK1, ARRDC3, PDPK1, POLR1G, LCOR, ARHGAP42, KCNMB3, TPM1, ZNF518A, TRAF5, PIGU,
GNPDA1, KHDC4, CREB5, AHSA2P, DNHD1, POLR1B, JUN, CSTB, ZNF248, VSIG2, PKM, ZHX2, FANCA, KLF2, ZFP36L1, FOS, LPP, CARD8, PLPPR3, FBF1, LTBP1, TINAGL1, KHSRP, MYH11, CCN2,
PREX1, PRKCSH, PGF, DUSP5, KLF12, FLNB, TXNIP, LRP6, ARID5B, LGALSL, ZNF493, SULF2, NOL6, OXR1, DUSP12, ZNF546, ZNF92, CPA4, KMT2C, ATF3, ZFP64, CDK6, DLEC1, ZFC3H1, PTP4A3,
MICALL2, WWC1, LUC7L3, SMIM29, ITM2C, SGK3, ID1, FOSB, INSR, FGFR1, EXPH5, SAMD4A, ZNF33B, ZNF577, CNTRL, PNISR, CAVIN1, MRPS7, SLURP1, GDF15, CCDC57, FN1, FMO4, MRTFA, JAG1,
PLPP6, XRCC2, SBDS, NFE2L3, ZFP14, TRIM66, ADAM8, KCNK1, BIRC3, TNFAIP3, PPARGC1B, PSAT1, IFIT2, ZNF350, CXCR4, FHL2, GBP2, LPAR1, MGLL, C1D, PLK2, NEURL1, ZNF331, ZNF43, CDKN1A,
E2F2, TRIB3, HSPB1, CDH11, PBX4, NT5E, PITRM1, ANKRD36, AHR, ZNF587, GADD45B, ASPM, MET, ADAT2, SLC29A3, OSER1, FANCC, CCDC80, RALGAPA2, LOXL2, PRMT6, MYB, PDE4D, EDN1, CD83,
GATD3, WDR27, RUNX2, ZNF101, IRS1, KNL1, SNX16, MCM2, GLCCI1, ZFP82, HMOX1, ITGB4, PHACTR1, LPIN1, RGS18, PTGS2, SRSF11, ID3, NRG1, ANO8, EZH2, ATG10, NFIL3, IFIT3, AVPI1,
ZNF519, CIRBP, DCAF17, PRNP, CPNE1, HOOK3, CHD9, COL12A1, SVIL, ZNF341, ZNF91, BCL2, FNDC3B, TTC14, RNPC3, SVEP1, SMG1, MBD1, PCDHB16, VIPR1, CDCA2, MYH9, TRIO, ZNF226, ZGRF1,
MYORG, CATSPERG, ZNF608, ZC3H12C, TESC, CBFA2T2, DENND1B, TOX2, PHF19, MAFB, LPIN3, DBT, CROCC, MZF1, LENG8, MMP25, HELB, BCL11A, TNFAIP2, ATF7IP2, CPOX, ZNF335, ZNF417, TRAPPC9, FAM167A,
NAV1, NFIB, SORBS2, ARGLU1, MTERF2, CCDC66, SACS, PARP14, ZEB1, TCF7L2, SLC14A1, ZNF234, NREP, ZNF419, ZNF717, STAG3, DHX15, BBS10, NES, RGS16, ZMYND8, GARNL3, PTGS1, FZD9, BMAL1,
SGK1, CLK4, CDC6, ENGASE, AGGF1, PBK, NFKBIZ, SOD2, IER3, TP53INP1, ZNF117, PTPRF, FOSL2, SMAD3, E2F7, NF1, CDK5RAP3, EGLN3, ADGRV1, DNAH1, CCDC14, MAP3K8
